GO term: norepinephrine:sodium symporter activity
Species: Mus musculus
Database: Gene Ontology annotations
Description: Enables the transfer of a solute or solutes from one side of a membrane to the other according to the reaction: norepinephrine(out) + Na+(out) + Cl-(out) = norepinephrine(in) + Na+(in) + Cl-(in).
Identifier: GO:0005334
Synonyms: levarterenol transporter activity; noradrenaline transporter activity; norepinephrine transmembrane transporter activity; norepinephrine:sodium:chloride symporter activity; sodium/norepinephrine symporter activity
Parent terms: is a monoamine transmembrane transporter activity; is a sodium:chloride symporter activity
Aspect: molecular function
Evidence codes: IBA biological aspect of ancestor; IDA direct assay; IEA electronic annotation; ISO sequence orthology

Genes annotated directly (3):
- Slc22a1 (solute carrier family 22 (organic cation transporter), member 1): enables, ISO; IEA
- Slc6a2 (solute carrier family 6 (neurotransmitter transporter, noradrenalin), member 2): enables, IDA PMID:16269905; IBA; ISO; IEA
- Slc6a3 (solute carrier family 6 (neurotransmitter transporter, dopamine), member 3): enables, ISO; IEA
